Organism: Danio rerio
Source: Alliance of Genome Resources disease annotations
Evidence codes: IEA electronic annotation

Associated genes (1):
- dpy19l1l (dpy-19-like 1, like (H. sapiens)): implicated via orthology, IEA based on DPY19L2 (Hsa)

Disease: spermatogenic failure 9
A male infertility characterized by round-headed spermatozoa lacking an acrosome and that has material basis in autosomal recessive inheritance in a mutation in the DPY19L2 gene on chromosome 12q14.
Identifier: DOID:0111156
Synonyms: complete globozoospermia; SPGF9; total globozoospermia
Parent terms: is a autosomal recessive disease; is a male infertility due to globozoospermia
